negative regulation of neutrophil degranulation
Macaca mulatta, Gene Ontology annotations

Any process that stops, prevents, or reduces the rate of neutrophil degranulation.

Identifier: GO:0043314
Synonyms: down regulation of neutrophil degranulation; down-regulation of neutrophil degranulation; downregulation of neutrophil degranulation; negative regulation of neutrophil granule exocytosis
Parent terms: is a negative regulation of myeloid leukocyte mediated immunity; is a negative regulation of leukocyte degranulation; is a regulation of neutrophil degranulation; is a negative regulation of immune response
Regulates: negatively regulates neutrophil degranulation
Aspect: biological process
Evidence codes: IEA electronic annotation

Genes annotated directly (1):
- SPI1 (Spi-1 proto-oncogene): involved in, IEA
